Organism: Homo sapiens
Source: Human Phenotype Ontology gene annotations

Genes with this phenotype in their diseases (3):
- EDA (ectodysplasin A): X-linked hypohidrotic ectodermal dysplasia (OMIM:305100)
- LMNA (lamin A/C): Restrictive dermopathy (ORPHA:1662, very frequent)
- ZMPSTE24 (zinc metallopeptidase STE24): Restrictive dermopathy (ORPHA:1662, very frequent)

Further genes annotated to more specific terms (1):
IKBKG

Phenotype: Aplasia/Hypoplasia of the eccrine sweat glands
Absence or developmental hypoplasia of the eccrine sweat glands.
Identifier: HP:0007592
Synonyms: Hypoplastic-absent eccrine sweat glands
Parent terms: is a Aplasia/Hypoplasia of the sweat glands
Child terms with annotated genes: Aplasia of the eccrine sweat glands (1)
